# abnormal brown fat cell morphology

Organism: Mus musculus (genes given as human orthologs)
Source: Harmonizome dataset MPO Gene-Phenotype Associations
Set type: phenotype
Association: gene-phenotype associations from phenotyping studies of knockout mice
Measurement: association by various assays depending on phenotype

any structural anomaly of cells from the thermogenic form of adipose tissue found in newborns of many species, including humans, and in hibernating mammals; brown fat is capable of rapid liberation of energy and seems to be important in the maintenance of body temperature immediately after birth and upon waking from hibernation; brown adipocytes contain multiple small droplets of triglycerides and a high number of mitochondria (Mammalian Phenotype Ontology, MP_0009116)

Genes (30):
- ACOT11 (acyl-CoA thioesterase 11)
- LIPA (lipase A, lysosomal acid type)
- PRKG1 (protein kinase cGMP-dependent 1)
- PLIN1 (perilipin 1)
- LPIN1 (lipin 1)
- PPARG (peroxisome proliferator activated receptor gamma)
- NCOA3 (nuclear receptor coactivator 3)
- MC2R (melanocortin 2 receptor)
- TWIST2 (twist family bHLH transcription factor 2)
- MARK4 (microtubule affinity regulating kinase 4)
- LCLAT1 (lysocardiolipin acyltransferase 1)
- LRP6 (LDL receptor related protein 6)
- ARID5B (AT-rich interaction domain 5B)
- MC3R (melanocortin 3 receptor)
- CRTC3 (CREB regulated transcription coactivator 3)
- SRA1 (steroid receptor RNA activator 1)
- ARRDC3 (arrestin domain containing 3)
- CNOT3 (CCR4-NOT transcription complex subunit 3)
- GPD2 (glycerol-3-phosphate dehydrogenase 2)
- CRHR2 (corticotropin releasing hormone receptor 2)
- FGF21 (fibroblast growth factor 21)
- CERS6 (ceramide synthase 6)
- KL (klotho)
- GNAS (GNAS complex locus)
- LEP (leptin)
- PCK1 (phosphoenolpyruvate carboxykinase 1)
- MOGAT2 (monoacylglycerol O-acyltransferase 2)
- CAV1 (caveolin 1)
- SERTAD2 (SERTA domain containing 2)
- FGL1 (fibrinogen like 1)

Link: http://www.informatics.jax.org/searches/Phat.cgi?id=MP:0009116
